# cuprous ion binding

Organism: Danio rerio
Source: Gene Ontology annotations
Aspect: molecular function
Evidence codes: IBA biological aspect of ancestor

Binding to a cuprous ion, copper(1+).

Genes annotated directly (1):
- sncgb (synuclein, gamma b (breast cancer-specific protein 1)): enables, IBA

Identifier: GO:1903136
Synonyms: copper(1+) binding; Cu(+) binding; Cu(I) binding
Parent terms: is a copper ion binding
